# lymphatic endothelial cell migration

Organism: Rattus norvegicus
Source: Gene Ontology annotations
Aspect: biological process
Evidence codes: ISO sequence orthology; ISS sequence or structural similarity

The orderly movement of a lymphatic endothelial cell from one site to another in the wall of a lymphatic vessel.

Genes annotated directly (1):
- Lgals8 (galectin 8): involved in, ISS; ISO

Identifier: GO:1904977
Parent terms: is a endothelial cell migration; part of lymph vessel morphogenesis
